Disease: autosomal dominant intellectual developmental disorder 43
Species: Drosophila melanogaster
Database: Alliance of Genome Resources disease annotations
Description: An autosomal dominant intellectual developmental disorder characterized by delayed psychomotor development with impaired intellectual development and poor speech, hypotonia, and nonspecific dysmorphic features that has material basis in an autosomal dominant mutation of the HIVEP2 gene on chromosome 6q24.2.
Identifier: DOID:0070073
Synonyms: autosomal dominant mental retardation 43; autosomal dominant non-syndromic intellectual disability 43; intellectual disability, autosomal dominant 43; MRD43
Parent terms: is a autosomal dominant intellectual developmental disorder
Evidence codes: IEA electronic annotation

Associated genes (1):
- shn (schnurri): implicated via orthology, IEA based on HIVEP2 (Hsa)
